# positive regulation of T cell migration

Organism: Homo sapiens
Source: miEAA, miRPathDB GO Biological process mature

microRNAs (5):
hsa-miR-146a-5p, hsa-miR-155-5p, hsa-miR-199a-5p, hsa-miR-21-5p, hsa-miR-448
